# ZNF254 (zinc finger protein 254)

Organism: Homo sapiens
Source: ChEA3 tissue library, osteoblast
Content: genes co-expressed with the factor in samples of this tissue

Co-expressed genes (300):
ANKAR, RP11-33B1.1, ARL5A, ZNF586, ZNF652, ZNF484, ZNF543, FAM135A, RO60, ZNF680, SPATA7, PALS2, ZNF250, ZNF782, PRDM5, ZNF280D, NPAT, ANGPTL3, AP004289.1, SHPRH, MAPK9, RPS15AP6, H3C2, KIAA0825, BMP2KL,
ZNF480, RP4-597J3.1, H3C1, RP11-123C21.3, H3C11, N4BP2, C6orf163, CEP162, H3C3, PPP1R2, RP11-484L7.2, HIPK3, TAS2R18P, BRWD1, GCFC2, ZNF624, H2AC12, EPC1, RB1CC1, AC092881.1, STXBP4, AC000367.1, IRAK1BP1, RP11-453N18.1, H4C11,
LCORL, PTPN4, ZNF141, VAPA, ZNF286A, ICA1L, ATL3, RP11-709A23.2, ATE1, TCP11L2, H3C13, RESF1, ANKRD36C, GDAP2, KLHL11, ADGB, PTBP2, RICTOR, H4C3, TMEM33, PHF3, RAP2A, H4C6, PCM1, ZNF451,
ANGEL2, H2AC13, SNX13, MRPS30, H2BC3, FRS2, NFATC3, H2AC16, H2AC17, OTULIN, GTPBP10, RP11-578F21.1, MKRN5P, ARHGAP12, ZBTB37, ANKRD36, HECA, FBXO25, ZBTB20, GCSAML, RAB33B, ZNF805, SLC2A3P4, H2AC14, TIGD1,
ZNF43, ZNF121, SMG1P3, ATF2, RP11-160A9.3, FAM76A, DNAH14, DCP2, ZYG11B, TRIM33, TECRL, ZBTB10, TRMT11, H1-4, EID3, TBL1XR1, ERCC6L2, H2AC21, MATR3, APLF, ZNF426, RPS4XP5, SMG1P1, ICE2, AP000769.1,
SOX4, BSPRY, VMA21, TULP4, ZSCAN31, TAS2R30, DENND1B, ZNF91, CCDC171, DMXL1, ZNF776, SLCO4C1, MIB1, VPS13C, LIN7C, SP3, RIMBP3C, MIER1, H4C16, RP11-157K17.5, ERBIN, DSE, SHOC1, LHFPL5, ANKRD36B,
NFU1P2, TRAPPC2P2, SLC30A7, RP11-21M7.2, CHCHD4P5, RP11-277I20.2, TDRD3, APPBP2, H2BC13, RPS3AP42, AP000857.2, ZBED6, BLTP1, RP11-170N16.2, CTD-2008O4.1, TNPO1P1, RP11-124L9.1, OR3D1P, RPS26P5, AC083875.2, HSBP1P1, ZNF227, H4C5, H4C4, ZNF564,
ZNF460, USP15, APPL1, ZNF573, EFCAB5, TMEM14EP, EYA1, WASHC4, TSPAN19, PLCG2, AL358113.1, NUP133, RP11-430H12.2, SNRPGP18, RP11-176H8.1, AC004945.1, AC093084.1, RP1-34B20.21, TBC1D32, RP4-777G9.1, SLC25A47P1, H2AC4, RP11-532F6.2, BAZ2B, ANKRD30BL,
KCNJ13, ELOBP4, RP11-81B10.2, VNN3P, EIF4E2P1, HLA-Z, KIAA1143, CYP20A1, RP11-673D15.7, H1-5, UHRF2P1, RP11-410C4.2, GPR137C, RAB37, SEPSECS, NUDT3, H2BC17, HSPA8P19, RSU1P3, ACAP2, RALGAPA1P1, RP11-317B17.4, MED13, TEX35, FOXP1,
AC005086.3, CPLANE1, MTRNR2L10, RNF169, HLA-DPB2, DENND4C, EVI2A, ELF2, H4C2, TTC34, ZNF557, GPR22, POU5F2, GGNBP1, H2BC10, ZNF595, ACSM5, CTB-20D2.1, H2BC14, RP11-551L14.4, BIRC6, LRIG2, RP11-613M10.8, STON2, KRABD5,
GAN, H4C1, RP11-393I2.2, BMS1P22, ATAD2B, H3C10, PMS1, TAS2R9, ZNF442, MARK2P8, CACUL1, IL7, RBM12B, RP11-507M3.1, KCNIP4, KLHL24, XRN1, FAM133CP, CENPC, PPEF2, RPL36AP48, ZSCAN23, PHB1P2, RP11-768G7.1, RP11-454F8.2,
AC069063.2, APOBEC4, ANKRD44, CTB-159G17.4, B3GAT1, RP11-5N19.3, PAPOLG, CSNK1G3, RP11-254B13.4, RP1-27C22.1, PRDX2P3, AP002962.1, CCDC7, TRAPPC3L, RPS16P5, ANAPC10P1, PIAS2, PYGO1, ZNF836, ZNF625, PDSS1P1, DENND4A, ZNF845, RP11-3K24.3, SLC25A51
